Organism: Macaca mulatta
Source: Gene Ontology annotations
Aspect: molecular function
Evidence codes: IEA electronic annotation

Genes annotated directly (1):
- SLC38A5 (solute carrier family 38 member 5): enables, IEA

GO term: neutral amino acid, sodium:proton antiporter activity
Enables the transfer of a solute or solutes from one side of a membrane to the other according to the reaction: H+(in) + amino acid(out) + Na+(out) = H+(out) + amino acid(in) + Na+(in).
Identifier: GO:0140893
Synonyms: amino acid-coupled Na+/H+ exchanger activity
Parent terms: is a sodium:proton antiporter activity
